Transcription factor: ZNF180 (zinc finger protein 180)
Species: Homo sapiens
Database: ChEA3 tissue library, breast
Content: genes co-expressed with the factor in samples of this tissue

Co-expressed genes (300):
DBIL5P, ZNF879, CTB-60B18.10, DPY19L1P1, RP11-677M14.6, ST8SIA4, TAF1B, RP11-274M17.2, SOCS5P4, MTCO2P17, FAM216A, MTND1P36, H2AB1, QTRT2, BCOR, MTATP6P17, RPS2P39, RP11-335E8.1, MTND3P17, RP4-592A1.2, GNG5P3, ARL2BPP2, MTND2P11, RP5-1118D24.2, RPL7AP72,
RP11-376N17.4, ANKRD20A18P, OR7E160P, ZNF114P1, MED15P4, RP11-481A20.8, OR52B4, RP11-432M8.3, RP4-778K6.1, IGLJCOR18, RP11-593F5.1, SSX9P, UQCRFS1P3, ZSWIM5P1, RPL23AP96, MTCO3P17, RARRES2P3, CNN2P12, TBC1D3JP, RP11-1137G4.5, CTB-186H2.2, CTC-344H19.6, RPL7AP12, RP11-432M8.16, OR14J1,
C16orf82, RP4-592A1.4, TAS2R39, RPL23AP20, HLA-U, RAF1P1, RP11-795A2.2, MT3, TRGV6, CTC-571O20.1, OR7E161P, SOX5P1, MTND4LP17, AC017079.4, VN1R48P, RP11-323A7.1, RND2, SSX7, TRAV24, HAPLN4, KB-1572G7.5, CENPI, DCANP1, AC011431.1, TRAV25,
GOLGA6L3P, OR4F6, RP13-93L13.1, NUP155, MTCO1P54, ZNF510, RP11-241I20.4, TBC1D3P1, VDAC2P4, C1orf146, NAMPTP2, OR7E89P, CTB-14A14.2, SUPT3H, RP11-88E18.1, RP1-300I2.2, TMEM207, MTND4LP2, OR1S1, IL36G, MOGAT1, BEND7P1, GNAI3, UBE2Q2P6, RBPJP5,
PRR35, WASF5P, AC011233.2, RP11-864I4.1, MED15P8, ZBED1P1, AC016991.1, SOCS4, OR5AC1, SNX18P2, YWHAEP7, DBET, DDIAS, BCAS2P3, RP11-288E14.2, ZZZ3, TET1P1, FOXD4L4, RP11-56M3.1, ZNF74, AC009237.10, LSM3P5, FAM166AP3, OR2T33, METTL24,
CTD-2302E22.1, AC243790.1, NOL11, NUP107, RPEP6, PLA2G12AP2, HNRNPA1P5, RP11-72K17.1, ARID3B, FAM174A, PIP5K1P1, ZNF227, ALG1L11P, RP11-341D18.5, KRTAP19-8, ZNF627, FAM24A, MTND1P29, ZNF564, WEE2, RMP64, SLC18A3, CTB-50E14.5, G2E3, RP11-432M8.2,
RP11-760D2.4, ZNF624, PDCD5P2, H2AC3P, PCMTD1P1, SPDYE2B, RP11-467I20.4, TAS2R2, FGD5P1, FANCM, AC098614.1, GOLGA6L4, RP11-7F18.1, MED10, RANBP17, NAA25, MPHOSPH9, ARHGAP42P3, HSD3B2, CRNKL1, KRT76, OR2B4P, CSTF1, CCDC138, MIS12,
RP11-466C23.5, KRTAP1-3, TIMCC, RPL13P6, MTND2P26, MATR3, RP11-1021N1.1, SKA2, GS1-114I9.3, FIP1L1, RP11-97I14.1, PPP4R2, SFTPA2, RP11-754I20.3, ERCC6L2, ZNF252P, PWWP2A, ZFP1, RBM12B, MTMR7, AC002486.3, RBAK, RP11-677M14.5, ZNF286A, TFAM,
AL662852.1, AL929561.1, BX248413.1, CR388407.1, CR547123.1, CR933783.1, TMX1, ARMCX5, RP11-510M2.4, MSH6, L3HYPDH, ZNF222, DLEU7, NANP, BLM, TTC5, RP11-382A20.3, SLC29A4P2, GEN1, ZNF7, RPL31P56, FAM217B, THUMPD3, OR52Q1P, SMURF2P1,
SLC25A5P3, PLK4, MAP10, RNF5, BCLAF1, VDAC1P9, UTP15, RP11-822E23.3, INTS2, ZNF184, PRMT9, RP4-607J2.1, RAB22A, AP000648.6, LYRM2, GTF2A1, MCM9, TMEM184C, SRSF10, HNRNPC, ACTR8, RP11-3K16.1, GOLGA6L9, RP4-682E18.1, UTP23,
DBF4, EEF1AKMT2, MAD2L1, SET, RP11-1137G4.4, RNGTT, PRELID3B, THAP9, SRSF3, ZBED8, ZNF112, PSPC1, TYW5, BRCA2, RBM12, ERCC6L, TRMT10A, ZNF614, NUCKS1, ZNF484, IL22RA2, DNA2, ZNF845, DONSON, DPY19L4,
DUX4L33, LIN54, SUV39H2, UMPS, COIL, ZNF594, METTL14, TLK2, TSN, MSH2, FIGNL1, FTOP1, KRTAP10-8, SLC25A24, TRMT5, SIX4, SRBD1, KCNS1, EED, GRSF1, EIF5, CHAT, MRGBP, POLQ, ZNF280C
